Organism: Homo sapiens
Source: Enrichr library COVID-19 Related Gene Sets 2021
Set type: gene sets from coronavirus studies: infection signatures, host interactors and screen hits
Resource: https://maayanlab.cloud/covid19/

Genes (16):
- BRCA1 (BRCA1 DNA repair associated)
- EP300 (EP300 lysine acetyltransferase)
- GRB2 (growth factor receptor bound protein 2)
- ISG15 (ISG15 ubiquitin like modifier)
- SFN (stratifin)
- SRC (SRC proto-oncogene, non-receptor tyrosine kinase)
- STAT1 (signal transducer and activator of transcription 1)
- STAT3 (signal transducer and activator of transcription 3)
- UBB (ubiquitin B)
- UBC (ubiquitin C)
- YWHAB (tyrosine 3-monooxygenase/tryptophan 5-monooxygenase activation protein beta)
- YWHAE (tyrosine 3-monooxygenase/tryptophan 5-monooxygenase activation protein epsilon)
- YWHAG (tyrosine 3-monooxygenase/tryptophan 5-monooxygenase activation protein gamma)
- YWHAH (tyrosine 3-monooxygenase/tryptophan 5-monooxygenase activation protein eta)
- YWHAQ (tyrosine 3-monooxygenase/tryptophan 5-monooxygenase activation protein theta)
- YWHAZ (tyrosine 3-monooxygenase/tryptophan 5-monooxygenase activation protein zeta)

Set: SARS coronavirus nsp4-pp1a/pp1ab (gene: orf1ab) from Virus-Host PPI P-HIPSTer 2020
